Organism: Schizosaccharomyces pombe
Source: PomBase single-locus phenotype annotations

Genes whose perturbation gives this phenotype (1):
- myo2 (myosin II heavy chain myo2): myo2deltaIQ1deltaIQ2 (partial_amino_acid_deletion, Not assayed or wild type, microscopy) PMID:21422229

Phenotype: abnormal rate of protein exchange in medial cortical node
A cellular process phenotype observed in the vegetative growth phase of the life cycle in which the rate, or speed, of protein exchange in the medial cortical nodes is abnormal. Normally, myosin and other node proteins are turned over between the nodes and elsewhere at rates consistent for each protein.
Identifier: FYPO:0006327
Synonyms: abnormal rate of protein exchange in medial cortical node during vegetative growth
Parent terms: is a abnormal actomyosin contractile ring assembly
